microRNA set: GGUGGGC
Species: Arabidopsis thaliana
Database: miEAA, miRBase Seed family mature

microRNAs (1):
- ath-miR394b-3p
